Organism: Homo sapiens
Source: miEAA, miRWalk GO mature

microRNAs (27):
hsa-miR-484, hsa-miR-93-5p, hsa-let-7f-5p, hsa-miR-155-5p, hsa-miR-21-5p, hsa-miR-10a-5p, hsa-miR-17-3p, hsa-miR-122-5p, hsa-miR-26b-5p, hsa-miR-194-5p, hsa-miR-142-3p, hsa-miR-124-3p, hsa-miR-615-3p, hsa-miR-378a-3p, hsa-miR-30c-5p, hsa-miR-320a-3p, hsa-miR-16-5p, hsa-miR-92a-3p, hsa-miR-101-3p, hsa-miR-744-5p, hsa-miR-324-3p, hsa-miR-652-3p, hsa-miR-148b-3p, hsa-miR-186-5p, hsa-miR-221-3p,
hsa-miR-30a-5p, hsa-miR-335-5p

microRNA set: GO0060071 wnt receptor signaling pathway planar cell polarity pathway
